Kidney-L2-Classical Dendritic
Homo sapiens, Enrichr library Azimuth 2023

Set type: marker genes of a cell type
Resource: https://azimuth.hubmapconsortium.org/

Genes (9):
CCDC26, WDFY4, FNBP1, HDAC9, CLNK, SLC9A9, IDO2, FLT3, IDO1
